Organism: Homo sapiens
Source: DSigDB
Evidence: text mining of abstracts

Genes named with it (1):
- QPRT (quinolinate phosphoribosyltransferase): PMID 23626766, 23626766, 21206019, 23192029, 23192029, 24949952

Compound: nicotinate mononucleotide
